Organism: Homo sapiens
Source: KEA3, Cheng.KSIN library
Content: kinase-substrate interactions compiled by Cheng and colleagues

Substrates (5):
CSNK2A2 SOX10 MAPK7 MBNL3 SMAD4

Kinase: MOK (MOK protein kinase)
